Organism: Homo sapiens
Source: Harmonizome dataset HMDB Metabolites of Enzymes
Set type: metabolite
Association: protein-metabolite associations by manual literature curation
Measurement: association by literature curation

Genes (34):
- DGAT1 (diacylglycerol O-acyltransferase 1)
- LIPE (lipase E, hormone sensitive type)
- LIPA (lipase A, lysosomal acid type)
- MGLL (monoglyceride lipase)
- CD36 (CD36 molecule (CD36 blood group))
- APOB (apolipoprotein B)
- CPT2 (carnitine palmitoyltransferase 2)
- APOA5 (apolipoprotein A5)
- MOGAT3 (monoacylglycerol O-acyltransferase 3)
- CETP (cholesteryl ester transfer protein)
- CPT1B (carnitine palmitoyltransferase 1B)
- CES1 (carboxylesterase 1)
- CPT1A (carnitine palmitoyltransferase 1A)
- APOA1 (apolipoprotein A1)
- PNPLA4 (patatin like domain 4, phospholipase and triacylglycerol lipase)
- DGAT2 (diacylglycerol O-acyltransferase 2)
- LPL (lipoprotein lipase)
- PNPLA3 (patatin like domain 3, 1-acylglycerol-3-phosphate O-acyltransferase)
- P4HB (prolyl 4-hydroxylase subunit beta)
- APOC3 (apolipoprotein C3)
- PNLIP (pancreatic lipase)
- LIPG (lipase G, endothelial type)
- LIPF (lipase F, gastric type)
- APOA4 (apolipoprotein A4)
- PNLIPRP1 (pancreatic lipase related protein 1)
- PLB1 (phospholipase B1)
- MTTP (microsomal triglyceride transfer protein)
- APOE (apolipoprotein E)
- MOGAT2 (monoacylglycerol O-acyltransferase 2)
- LIPC (lipase C, hepatic type)
- SLC27A1 (solute carrier family 27 member 1)
- CEL (carboxyl ester lipase)
- PNLIPRP2 (pancreatic lipase related protein 2 (gene/pseudogene))
- MOGAT1 (monoacylglycerol O-acyltransferase 1)

Gene list: TG(22:0/18:2(9Z,12Z)/20:3n6)
Link: http://www.hmdb.ca/metabolites/HMDB46644
